Organism: Homo sapiens
Source: miEAA, miRTarBase mature

microRNAs (16):
- hsa-miR-1251-5p
- hsa-miR-186-3p
- hsa-miR-3127-3p
- hsa-miR-3613-3p
- hsa-miR-4499
- hsa-miR-4513
- hsa-miR-4643
- hsa-miR-4684-5p
- hsa-miR-517-5p
- hsa-miR-6077
- hsa-miR-6756-3p
- hsa-miR-6769a-3p
- hsa-miR-6855-3p
- hsa-miR-767-5p
- hsa-miR-8485
- hsa-miR-873-3p

microRNA set: C9orf47
